Organism: Homo sapiens
Source: Harmonizome dataset Reactome Pathways 2024
Set type: pathway
Association: protein-pathway associations from curated pathways
Measurement: association by literature curation

Genes (14):
CHUK, UBB, RPS27A, UBE2N, UBC, PELI1, IKBKG, PELI3, TRAF6, PELI2, IRAK1, UBE2V1, IKBKB, UBA52

Gene set: IRAK1 recruits IKK complex
Link: https://reactome.org/PathwayBrowser/#/R-HSA-937039
